Organism: Homo sapiens
Source: Gene Ontology annotations
Aspect: biological process
Evidence codes: IDA direct assay

Genes annotated directly (1):
- GATA6 (GATA binding protein 6): involved in, IDA PMID:33082341

GO term: sebaceous gland cell differentiation
The process in which a relatively unspecialized epidermal cell acquires the specialized features of a sebaceous gland cell.
Identifier: GO:0001949
Parent terms: is a epidermal cell differentiation; part of sebaceous gland development
